Organism: Mus musculus
Source: miEAA, GO Annotations indirect mature

microRNAs (12):
- mmu-miR-362-5p
- mmu-miR-378b
- mmu-miR-541-5p
- mmu-miR-27a-3p
- mmu-miR-1897-5p
- mmu-miR-106b-5p
- mmu-miR-17-5p
- mmu-miR-20a-5p
- mmu-miR-501-5p
- mmu-miR-687
- mmu-miR-9-5p
- mmu-miR-129-5p

microRNA set: mesenchymal cell proliferation involved in ureteric bud development (GO:0072138)
